GO term: response to exogenous dsRNA
Species: Canis lupus familiaris
Database: Gene Ontology annotations
Description: Any process that results in a change in state or activity of a cell or an organism (in terms of movement, secretion, enzyme production, gene expression, etc.) as a result of an exogenous double-stranded RNA stimulus.
Identifier: GO:0043330
Synonyms: response to exogenous double-stranded RNA
Parent terms: is a response to dsRNA
Child terms with annotated genes: cellular response to exogenous dsRNA (6)
Aspect: biological process
Evidence codes: IBA biological aspect of ancestor; IEA electronic annotation

Genes annotated directly (1):
- TLR3 (toll like receptor 3): involved in, IEA

Genes annotated directly: involved in, IBA (8):
LOC100683045, LOC611406, LOC100686162, O97945, IFNA5, P81255, LOC119876809, LOC100683567

Further genes annotated to more specific terms (6):
- CGAS (cyclic GMP-AMP synthase)
- DHX9 (DExH-box helicase 9)
- MAVS (mitochondrial antiviral signaling protein)
- OAS1 (2'-5'-oligoadenylate synthetase 1)
- OAS3 (2'-5'-oligoadenylate synthetase 3)
- ZCCHC3 (zinc finger CCHC-type containing 3)
